Organism: Drosophila melanogaster
Source: FlyEnrichr library GO Biological Process GeneRIF Predicted zscore
Set type: genes predicted for the term from their co-expression with genes already linked to it

Genes (28):
- Map205 (Microtubule-associated protein 205)
- mTor (mechanistic Target of rapamycin)
- Nup98-96 (Nucleoporin 98-96kD)
- mld (molting defective)
- scny (scrawny)
- Sos (Son of sevenless)
- Polr2A (RNA polymerase II subunit A)
- Mi-2 (Mi-2)
- jub (Ajuba LIM protein)
- kug (kugelei)
- Spc105R (Spc105-related)
- Pak3 (Pak3)
- enok (enoki mushroom)
- fs(1)h (female sterile (1) homeotic)
- cnk (connector enhancer of ksr)
- rod (rough deal)
- kto (kohtalo)
- Src42A (Src oncogene at 42A)
- jumu (jumeau)
- Kdm2 (Lysine demethylase 2)
- mei-41 (meiotic 41)
- disp (dispatched)
- Dcr-1 (Dicer-1)
- Nipped-A (Nipped-A)
- Sym (Symplekin)
- Ge-1 (Ge-1)
- Rok (Rho kinase)
- rictor (rapamycin-insensitive companion of Tor)

Set: actin cytoskeleton reorganization (GO:0031532)
